Organism: Homo sapiens
Source: Enrichr library BioPlex 2017
Set type: proteins that physically interact with the named protein or belong to its complex
Resource: http://bioplex.hms.harvard.edu/

Genes (12):
- COASY (Coenzyme A synthase)
- FBXL4 (F-box and leucine rich repeat protein 4)
- IL31RA (interleukin 31 receptor A)
- MRPL38 (mitochondrial ribosomal protein L38)
- OR51E2 (olfactory receptor family 51 subfamily E member 2)
- PYHIN1 (pyrin and HIN domain family member 1)
- RAB11B (RAB11B, member RAS oncogene family)
- RAB11FIP4 (RAB11 family interacting protein 4)
- SEMG2 (semenogelin 2)
- TEX35 (testis expressed 35)
- TFG (trafficking from ER to golgi regulator)
- ZMAT4 (zinc finger matrin-type 4)

Gene list: S100A3
